Set: H2AFJ
Species: Homo sapiens
Database: Harmonizome dataset Pathway Commons Protein-Protein Interactions
Description: H2A histone family, member J. Histones are basic nuclear proteins that are responsible for the nucleosome structure of the chromosomal fiber in eukaryotes. Nucleosomes consist of approximately 146 bp of DNA wrapped around a histone octamer composed of pairs of each of the four core histones (H2A, H2B, H3, and H4). The chromatin fiber is further compacted through the interaction of a linker histone, H1, with the DNA between the nucleosomes to form higher order chromatin structures. This gene is located on chromosome 12 and encodes a variant H2A histone. The protein is divergent at the C-terminus compared to the consensus H2A histone family member. This gene also encodes an antimicrobial peptide with antibacterial and antifungal activity.[provided by RefSeq, Oct 2014] (NCBI Entrez Gene Database, 55766)
Link: http://www.ncbi.nlm.nih.gov/gene/55766
Set type: interacting protein
Association: protein-protein associations from low-throughput or high-throughput protein-protein interaction data
Measurement: association by data aggregation

Genes (389):
CKB, USP9X, H3-4, NASP, MIB2, COBLL1, HNRNPA1L2, ACACA, MATR3, RPL7, IGHG1, UBB, HSPA1B, SNRPD3, HNRNPK, DDX19B, BAZ1B, IGLC1, RPL23, MAMDC2, IGF2BP2, H2BC26, RPS3, ZNF346, RPL13AP3,
H1-6, THRAP3, H1-10, DYNC2H1, RPS8, RPL6, H2BC14, RALY, HSPA5, PABPC1, PCCB, RPS27L, ALYREF, PTBP1, DDX21, MYBBP1A, CLTC, POTEF, H2AC25, NAP1L4, YWHAG, PPP1CC, ILF3, RPL14, MCCC2,
ACTA2, LGALS3BP, EDC4, H2BC21, KPNA3, DHX57, RPS25, HNRNPL, FUS, ELOB, PCBP2, CHCHD2, YBEY, HADHB, PIK3CA, SRSF4, YWHAB, NAP1L1, UPF1, SYNCRIP, HNRNPUL1, HNRNPH2, RPS10, WNK1, SRSF5,
IGF2BP1, CMAS, WNK3, HSP90AB1, H2AC19, IRS4, WDR6, RPL26L1, H1-3, RPL28, NHS, HNRNPU, DDX6, AGO1, DDX19A, UBC, LTF, H2BC18, AGO3, RPS13, RPS16, GRPEL1, TICAM2, ANP32A, ANP32B,
RPS4X, H2AC4, MRPL12, YBX3, RPS9, NISCH, PCCA, PRPF8, SET, RPS23, RPL17, RPL11, RPL34, HSPA2, H1-1, ILF2, RPL29, PABPN1, TRIM11, HNRNPR, HSPA8, NQO2, HSPD1, H3-3A, POLR2C,
LDHA, DDB1, PFN1, H2BC13, RPL36AL, HNRNPD, KPNB1, TMED2, FAM151B, MYL12A, ATXN2L, RPL18, MOV10, PPP1CB, SERBP1, GAPDH, SMURF2, HSPA6, GTF3C3, H1-2, RPL35, RPL38, EWSR1, EEF1A1P5, TMED7,
RPL27, GART, VCP, PGGT1B, UBE2O, RPL3, CBX3, SRSF6, SART3, H2BC15, H2AC13, PRPF19, RPL4, HNRNPA1, USP7, HNRNPH3, RPL8, MRPS28, NKRF, PIP, ENO1, MYH10, PCMT1, FNTA, H2AC14,
BYSL, PIK3CB, WNK2, TUBA1C, KDM1A, DEFA3, RPLP1, H2BC11, RPL36, RPL35A, RPS7, EIF4EBP3, H2AC12, H2BC7, TUBB4B, ZRANB2, RPL15, DYNLL1, RPL30, ENY2, SUPT4H1, ADAR, DEFA1, RPS20, RPL19,
IGHG2, CPSF1, YWHAE, UNG, MRPL17, HBA2, RBMX, PRKRA, SPIRE1, ACTG2, STAU1, TSR1, MCCC1, PIK3R2, SPTBN1, ELAVL1, DDX5, PPIA, HNRNPA0, OBSL1, GTF2I, H2BC1, LDHB, RPLP2, RPSA,
PABPC4, ITCH, EIF3H, YWHAQ, FAU, RPL7A, EIF3F, RTCB, RPS3A, CSNK2A1, H2BC12L, DDX3Y, TSLIG3A, H2BC12, CTSG, UBA52, RPL37A, EIF2B4, UBR4, RPL31, HADHA, DCAF1, SLC25A6, RPS2, MRPS35,
SMAD6, RPL32, RPS18, EIF3CL, DHX9, SKIC8, HNRNPH1, ANXA1, IGLC2, SLC25A4, MRPS22, SPTBN2, RPL5, TMED10, H2BC9, RPS19, SNRNP200, H2BC17, POLR2H, XRN2, FAF1, NPM1, RPL21, NUCLEOLIN, WWP2,
DDX17, EEF1A2, RPS15A, RAD21, TMED1, RPL10A, CAPZA1, TNRC6B, EIF3E, RPL36A, BLOC1S1, DMBT1, EEF1A1, DHX15, SLC25A31, IGF2BP3, H2AC7, STAT2, H4C6, XRCC6, RPS11, CSNK2B, POLDIP2, HNRNPF, FBXW11,
RPS5, RPL26, EIF3M, PPP1CA, RPL10, RPL22, PIK3R3, NEFH, RPLP0, POTEE, IGHA1, CSNK2A2, ATP5F1A, S100A8, GPC4, RILPL1, SNRPD1, HSD17B10, HNRNPA3, PHB2, HNRNPM, DDX1, STAT1, ELANE, IGLC6,
TCEAL1, DDX3X, MPO, RPS26, KPNA4, RACK1, MRPS23, SRP9, USP11, RPS12, WWP1, WDR5, HNRNPC, CUL3, SKIC3, RPS21, TUBB, RPL27A, H2AC20, RPS24, SNRNP70, H2AC6, HSPA7, DAP3, YWHAZ,
RPS14, HNRNPA2B1, H3C15, DHX30, HNRNPDL, HNRNPAB, H2BC3, UBR5, DDA1, BCLAF1, RPS6, CAPZB, ERH, TUBA1A, RPL18A, USP34, YBX1, TMED9, HSPA1L, BORCS7, EIF3I, H2BC5, H3C2, RPL23A, RPL24,
C1QBP, RTRAF, RPL12, PCID2, IGKC, BORCS5, SLC25A5, ARNT, RPL13A, PRTN3, PIK3R1, EIF3A, LYZ, DEFA4
